Organism: Mus musculus
Source: Alliance of Genome Resources disease annotations
Evidence codes: IEA electronic annotation

Associated genes (57):
- Itgam (integrin alpha M): marker via orthology, IEA based on ITGAM (Hsa)
- Mmp1b (matrix metallopeptidase 1b (interstitial collagenase)): implicated via orthology, IEA based on MMP1 (Hsa)
- Ahcyl (adenosylhomocysteinase like): implicated via orthology, IEA based on AHCY (Hsa)
- Kng2 (kininogen 2): implicated via orthology, IEA based on Kng1 (Rno)
- Mmp1a (matrix metallopeptidase 1a (interstitial collagenase)): implicated via orthology, IEA based on MMP1 (Hsa)
- Ezh2 (enhancer of zeste 2 polycomb repressive complex 2 subunit): marker via orthology, IEA based on EZH2 (Hsa)
- Crp (C-reactive protein, pentraxin-related): marker via orthology, IEA based on CRP (Hsa)
- Ifng (interferon gamma): marker via orthology, IEA based on Ifng (Rno)
- Nnmt (nicotinamide N-methyltransferase): implicated via orthology, IEA based on NNMT (Hsa)
- Tyms (thymidylate synthase): implicated via orthology, IEA based on TYMS (Hsa)
- Lox (lysyl oxidase): implicated via orthology, IEA based on Lox (Rno)
- Fto (FTO alpha-ketoglutarate dependent dioxygenase): marker via orthology, IEA based on FTO (Hsa)
- Serpine1 (serine (or cysteine) peptidase inhibitor, clade E, member 1): implicated via orthology, IEA based on Serpine1 (Rno)
- Ace (angiotensin I converting enzyme): implicated via orthology, IEA based on Ace (Rno)
- Myh11 (myosin, heavy polypeptide 11, smooth muscle): marker via orthology, IEA based on MYH11 (Hsa)
- P2ry12 (purinergic receptor P2Y, G-protein coupled 12): implicated via orthology, IEA based on P2ry12 (Rno)
- Mmp8 (matrix metallopeptidase 8): marker via orthology, IEA based on MMP8 (Hsa)
- Ccl2 (C-C motif chemokine ligand 2): marker via orthology, IEA based on Ccl2 (Rno)
- Mmp14 (matrix metallopeptidase 14 (membrane-inserted)): marker via orthology, IEA based on MMP14 (Hsa), Mmp14 (Rno)
- Ehf (ets homologous factor): implicated via orthology, IEA based on Ehf (Rno)
- Eln (elastin): implicated via orthology, IEA based on ELN (Hsa), Eln (Rno)
- Adm (adrenomedullin): marker via orthology, IEA based on ADM (Hsa)
- Mir363 (microRNA 363): marker via orthology, IEA based on MIR363 (Hsa)
- Apoe (apolipoprotein E): implicated via orthology, IEA based on APOE (Hsa)
- Nr1h3 (nuclear receptor subfamily 1, group H, member 3): marker via orthology, IEA based on NR1H3 (Hsa)
- Fasl (Fas ligand): marker via orthology, IEA based on Faslg (Rno)
- Dab2ip (disabled 2 interacting protein): implicated via orthology, IEA based on DAB2IP (Hsa)
- Slc19a1 (solute carrier family 19 (folate transporter), member 1): implicated via orthology, IEA based on SLC19A1 (Hsa)
- Sort1 (sortilin 1): implicated via orthology, IEA based on SORT1 (Hsa)
- Pon1 (paraoxonase 1): implicated via orthology, IEA based on PON1 (Hsa)
- Mapk8 (mitogen-activated protein kinase 8): implicated via orthology, IEA based on MAPK8 (Hsa)
- Il1b (interleukin 1 beta): marker via orthology, IEA based on Il1b (Rno)
- Nos2 (nitric oxide synthase 2, inducible): marker via orthology, IEA based on Nos2 (Rno)
- Postn (periostin, osteoblast specific factor): marker via orthology, IEA based on POSTN (Hsa)
- H2-Eb2 (histocompatibility 2, class II antigen E beta2): implicated via orthology, IEA based on HLA-DRB1 (Hsa)
- Mmp3 (matrix metallopeptidase 3): marker via orthology, IEA based on Mmp3 (Rno)
- Timp4 (tissue inhibitor of metalloproteinase 4): marker via orthology, IEA based on Timp4 (Rno)
- H2-Aa (histocompatibility 2, class II antigen A, alpha): implicated via orthology, IEA based on HLA-DQA1 (Hsa)
- Mtrr (5-methyltetrahydrofolate-homocysteine methyltransferase reductase): implicated via orthology, IEA based on MTRR (Hsa)
- Mthfr (methylenetetrahydrofolate reductase): implicated via orthology, IEA based on MTHFR (Hsa)
- Csf2 (colony stimulating factor 2 (granulocyte-macrophage)): marker via orthology, IEA based on Csf2 (Rno)
- Itgav (integrin alpha V): implicated via orthology, IEA based on ITGAV (Hsa)
- Mmp12 (matrix metallopeptidase 12): implicated via orthology, IEA based on MMP12 (Hsa)
- Il10 (interleukin 10): marker via orthology, IEA based on Il10 (Rno)
- H2-Eb1 (histocompatibility 2, class II antigen E beta): implicated via orthology, IEA based on HLA-DRB1 (Hsa)
- Mthfd1 (methylenetetrahydrofolate dehydrogenase (NADP+ dependent), methenyltetrahydrofolate cyclohydrolase, formyltetrahydrofolate synthase): implicated via orthology, IEA based on MTHFD1 (Hsa)
- Mmp2 (matrix metallopeptidase 2): marker via orthology, IEA based on MMP2 (Hsa), Mmp2 (Rno)
- Folh1 (folate hydrolase 1): implicated via orthology, IEA based on FOLH1 (Hsa)
- Sell (selectin, lymphocyte): marker via orthology, IEA based on Sell (Rno)
- Casp3 (caspase 3): marker via orthology, IEA based on Casp3 (Rno)
- Hmox1 (heme oxygenase 1): implicated via orthology, IEA based on HMOX1 (Hsa)
- Mtr (5-methyltetrahydrofolate-homocysteine methyltransferase): implicated via orthology, IEA based on MTR (Hsa)
- Pla2g7 (phospholipase A2, group VII (platelet-activating factor acetylhydrolase, plasma)): implicated via orthology, IEA based on PLA2G7 (Hsa)
- Ahcy (S-adenosylhomocysteine hydrolase): implicated via orthology, IEA based on AHCY (Hsa)
- Mmp9 (matrix metallopeptidase 9): implicated via orthology, IEA based on Mmp9 (Rno) | marker via orthology, IEA based on MMP9 (Hsa)
- Mmp13 (matrix metallopeptidase 13): implicated via orthology, IEA based on MMP13 (Hsa)
- Sod2 (superoxide dismutase 2, mitochondrial): marker via orthology, IEA based on Sod2 (Rno)

Disease: abdominal aortic aneurysm
An aortic aneurysm that is located in the abdominal aorta.
Identifier: DOID:7693
Synonyms: AAA
Parent terms: is a aortic aneurysm
